# glutathione synthase complex

Organism: Schizosaccharomyces pombe
Source: Gene Ontology annotations
Aspect: cellular component
Evidence codes: IDA direct assay

A protein complex composed of two or more polypeptide subunits, and which possesses glutathione synthase activity (catalysis of the reaction: L-gamma-glutamyl-L-cysteine + ATP + glycine = ADP + glutathione + 2 H+ + phosphate). In eukaryotes, the complex is homodimeric, in E. coli glutathione synthase exists as a tetramer, and in S. pombe the complex exists as a homodimer or a heterotetramer.

Genes annotated directly (1):
- gsa1 (glutathione synthetase large and small subunit Gsa1): part of, IDA PMID:1958212

Identifier: GO:0036087
Synonyms: glutathione synthetase complex
Parent terms: is a catalytic complex
